Organism: Homo sapiens
Source: GeneSigDB
Tissue: Breast
Study organism: Human
Platform: Affymetrix human genome U133 (HG-U133A and HG-133B)
Source paper: PMID 20158880, ST-d1

Genes (15):
- ERBB2 (erb-b2 receptor tyrosine kinase 2)
- FBXL20 (F-box and leucine rich repeat protein 20)
- GRB7 (growth factor receptor bound protein 7)
- GSDMB (gasdermin B)
- IKZF3 (IKAROS family zinc finger 3)
- MED1 (mediator complex subunit 1)
- MIEN1 (migration and invasion enhancer 1)
- NEUROD2 (neuronal differentiation 2)
- PGAP3 (post-GPI attachment to proteins phospholipase 3)
- PNMT (phenylethanolamine N-methyltransferase)
- PPP1R1B (protein phosphatase 1 regulatory inhibitor subunit 1B)
- RPL19 (ribosomal protein L19)
- STAC2 (SH3 and cysteine rich domain 2)
- TCAP (titin-cap)
- ZPBP2 (zona pellucida binding protein 2)

Signature: Breast_Grinchuk10_17genes_KolmogorovSmirnovTestUppsala
Supplementary Table S1d. P values of Kolmogorov-Smirnov test of Normality in the
 Uppsala cohort for 17 genes of the ERBB2 amplicon on 17q12.
